MPO Gene-Phenotype Associations
Organism: Mus musculus (genes given as human orthologs)
Source: Harmonizome
observed phenotypes of transgenic mice collected from mouse phenotyping studies

## phthisis bulbi
Atrophy of the eyeball with blindness and decreased intraocular pressure due to end-stage intraocular disease. (Human Phenotype Ontology, HP_0000667)
Genes: SH3PXD2B

## utricular degeneration
degeneration or loss of the larger of the two sacs in the vestibule (Mammalian Phenotype Ontology, MP_0004332)
Genes: HMX2, HMX3, SLC12A2

## panniculitis
Genes: MTA2

## wide ribs
Increased width of ribs. (Human Phenotype Ontology, HP_0000885)
Genes: FGF9

## thin hypodermis
reduced thickness of the irregular layer of loose connective tissue containing fibroblasts, adipose cells, and macrophages, that is immediately deep to the skin and superficial to the deep fascia (Mammalian Phenotype Ontology, MP_0004126)
Genes: AKT1, CBS, HR, PPARD

## delayed fertilization
a lag in the normal time of onset of the process beginning with penetration of the secondary oocyte by the spermatozoon and completed by fusion of the male and female pronuclei (Mammalian Phenotype Ontology, MP_0005411)
Genes: ACR, ACRBP, DKKL1, SPESP1, ZPBP2

## folliculitis
Genes: AHR, CTSV, SHARPIN, TREX1

## porphyria
An inherited metabolic disorder that involves certain enzymes in the heme bio-synthetic pathway resulting in the overproduction and accumulation of the porphyrins. (Human Disease Ontology, DOID_13268)
Genes: ABCG2, HMBS, KCNA1, UROS

## urethra obstruction
Genes: HTR3A

## inguinal hernia
An intestinal disease characterized by a protrusion of abdominal cavity contests through the inguinal canal. (Human Disease Ontology, DOID_0060320)
Genes: EFEMP1

## ocular albinism
Genes: BLOC1S6, MITF, OCA2, SLC24A5, TYR

## tail necrosis
morphological changes resulting from pathological death of tail tissue; usually due to irreversible damage (Mammalian Phenotype Ontology, MP_0013178)
Genes: DGAT2, LBR, SMN1

## peptic ulcer
An ulcer of the gastrointestinal tract. (Human Phenotype Ontology, HP_0004398)
Genes: CYLD, IL6ST, KIT, KITLG, PLG, TGFB1

## abnormal erythropoietin level
anomalous fluid or tissue concentration of a sialic acid-containing glycoprotein hormone that enhances erythropoiesis and participates in wound healing; it is formed in the kidney and liver and can be detected in plasma and urine (Mammalian Phenotype Ontology, MP_0011283)
Genes: ANK1, ATP4A, EDN2, EPAS1

## increased circulating fibrinogen level
greater levels in the blood of a globulin that is converted into fibrin by the action of thrombin in the presence of ionized calcium to produce coagulation of the blood (Mammalian Phenotype Ontology, MP_0012331)
Genes: PLG

## disorganized cortical plate
derangement of the patterned arrangement of the cortical plate (Mammalian Phenotype Ontology, MP_0008442)
Genes: ITGA6, TOP2B

## abnormal hippocampus physiology
any functional anomaly related to processes in the deep lying structure of the cerebrum involved with memory storage and spatial navigation (Mammalian Phenotype Ontology, MP_0012006)
Genes: GABBR2, SYN2

## eye bleb
presence of blister-like structures formed in the eye during embryonic development that are usually filled with blood (Mammalian Phenotype Ontology, MP_0008855)
Genes: FREM2

## absent midbrain-hindbrain boundary
absence of the midbrain-hindbrain domain of the embryonic brain that is comprised of the mesencephalic vesicle and the first rhombencephalic vesicle at early somitogenesis stages; normally, an organizing center located at the boundary patterns the midbrain and hindbrain primordia of the neural plate (Mammalian Phenotype Ontology, MP_0012133)
Genes: LDB1, LMX1B, PAX2, WNT1

## glomerular capillary thrombosis
formation or presence of a thrombus within the renal glomerular capillaries (Mammalian Phenotype Ontology, MP_0011508)
Genes: APOE, GOLM1, NOS3, PDGFRB, TUSC2

## absent proprioceptive neurons
absence of the sensory neurons of the dorsal root ganglia that sense body position and send information about how much the muscle is stretched to the spinal cord (Mammalian Phenotype Ontology, MP_0008467)
Genes: NTF3

## splitting of guard hairs
intercellular splits and kinks within or along the hair shaft of the long, straight truncal hairs that contain two air cells in the medulla (Mammalian Phenotype Ontology, MP_0000398)
Genes: OVOL1

## enlarged trigeminal ganglion
increased size of the group of sensory neuron cell bodies associated with the trigeminal nerve (Mammalian Phenotype Ontology, MP_0001095)
Genes: HIPK2, PTK7

## rib fractures
a crack or break in the bones forming the bony wall of the chest (Mammalian Phenotype Ontology, MP_0004675)
Genes: COL1A1, LMNA, SMPD3, ZMPSTE24

## rectal atresia
congenital absence, closure, or constriction of the lumen of the terminal portion of the intestinal tube adjacent to the anus, leading to abdominal distention after birth (Mammalian Phenotype Ontology, MP_0011775)
Genes: AXIN1

## vertebral compression
Genes: DLL3, FGFR3, NKX3-2, PAX1

## absent metacarpal bones
missing all of the five bones of the forepaws/hands that articulate proximally with the carpal bones and distally with the phalanges (Mammalian Phenotype Ontology, MP_0003074)
Genes: TBX3

## abnormal igd level
deviation from the normal levels of immunoglobulin class D level (Mammalian Phenotype Ontology, MP_0020172)
Genes: BTK, CCDC171, CD40LG, CD79B, TNFRSF13C, ZNF318

## abnormal hepatic portal vein morphology
any structural anomaly of the wide short vein formed from the confluence of the superior mesenteric, inferior mesenteric and splenic veins, and then divides into the right and left branches which ramify with the liver; the hepatic portal vein carries venous blood from the GI tract, spleen and pancreas to the liver (Mammalian Phenotype Ontology, MP_0010668)
Genes: DNAH11, LEFTY1, LEFTY2, PITX2

## increased urine creatinine level
an increased amount of creatinine in the urine compared to the normal state (Mammalian Phenotype Ontology, MP_0011470)
Genes: CYBB, SLC12A1, SLC16A10, SLC5A2, UMOD

